P02787 Vitamin B6 metabolism
Homo sapiens, miEAA, miRWalk Pathways mature

microRNAs (16):
- hsa-miR-760
- hsa-miR-18a-5p
- hsa-miR-125b-5p
- hsa-miR-155-5p
- hsa-miR-1260b
- hsa-miR-30a-5p
- hsa-miR-16-5p
- hsa-miR-24-3p
- hsa-miR-484
- hsa-miR-26b-5p
- hsa-miR-193b-3p
- hsa-miR-504-5p
- hsa-miR-744-5p
- hsa-miR-1-3p
- hsa-miR-92a-3p
- hsa-miR-342-3p
